Relations of Homo sapiens NYX in curated interaction databases, through Pathway Commons

NYX interacts with AMD1 (BioGRID) [PMID 26186194]; CNPY3 (IntAct/BioGRID) [PMID 26186194, 28514442, 33961781]; COX16 (IntAct/BioGRID) [PMID 26186194, 28514442]; CTU1 (BioGRID) [PMID 26186194]; EMB (IntAct/BioGRID) [PMID 26186194, 28514442, 33961781]; ERLEC1 (BioGRID) [PMID 33961781]; GALNT1 (BioGRID) [PMID 26186194, 33961781]; HSPA5 (BioGRID) [PMID 26186194]; JPH3 (IntAct) [PMID 32814053]; LYPLA2 (IntAct/BioGRID) [PMID 26186194, 28514442, 33961781]; MCU (BioGRID) [PMID 26186194, 33961781]; POTEF (BioGRID) [PMID 33961781]; RBMX (IntAct/BioGRID) [PMID 32296183]; SEL1L (BioGRID) [PMID 33961781]; SHROOM1 (IntAct/BioGRID) [PMID 26186194, 28514442, 33961781]; SPRYD7 (IntAct/BioGRID) [PMID 26186194, 28514442]; STPG2 (IntAct/BioGRID) [PMID 26186194, 28514442, 33961781]; TUBA4A (IntAct/BioGRID) [PMID 26186194, 28514442].